Organism: Homo sapiens
Source: Harmonizome dataset InterPro Predicted Protein Domain Annotations
Set type: protein domain
Association: protein-protein domain associations by sequence similarity to domain signatures
Measurement: association by computational motif search

Genes (10):
CXXC1, KDM2A, KMT2A, MBD1, TET1, FBXL19, DNMT1, KDM2B, KMT2B, CXXC5

Gene list: Zinc finger, CXXC-type
Link: https://www.ebi.ac.uk/interpro/entry/IPR002857
